Organism: Mus musculus
Source: Gene Ontology annotations
Aspect: biological process
Evidence codes: IBA biological aspect of ancestor; IDA direct assay; IEP expression pattern; IMP mutant phenotype

Genes annotated directly (7):
- Cbln1 (cerebellin 1 precursor protein): involved in, IDA (occurs in glutamatergic synapse; occurs in cerebellum) PMID:36205393; IEP (occurs in glutamatergic synapse; occurs in cerebellum) PMID:36205393; IMP (occurs in glutamatergic synapse; occurs in cerebellum) PMID:36205393; IBA
- Cbln2 (cerebellin 2 precursor protein): involved in, IDA (occurs in hippocampal formation) PMID:29784783; IMP (occurs in hippocampal formation) PMID:29784783; IDA (occurs in glutamatergic synapse; occurs in cerebral cortex) PMID:36205393; IDA (occurs in glutamatergic synapse; occurs in hippocampal formation) PMID:36205393; 5 more
- Cbln4 (cerebellin 4 precursor protein): involved in, IDA (occurs in glutamatergic synapse; occurs in cerebral cortex) PMID:35544694; IMP (occurs in glutamatergic synapse; occurs in cerebral cortex) PMID:35544694; IBA
- Igsf21 (immunoglobulin superfamily, member 21): involved in, IDA (occurs in hippocampal formation) PMID:28864826; IMP (occurs in hippocampal formation) PMID:28864826; IBA
- Neo1 (neogenin): involved in, IDA (occurs in glutamatergic synapse; occurs in hippocampal formation) PMID:35544694; IMP (occurs in glutamatergic synapse; occurs in hippocampal formation) PMID:35544694
- Nrxn1 (neurexin I): involved in, IDA (occurs in glutamatergic synapse; occurs in cerebral cortex) PMID:36205393; IDA (occurs in glutamatergic synapse; occurs in hippocampal formation) PMID:36205393; IEP (occurs in glutamatergic synapse; occurs in cerebral cortex) PMID:36205393; IEP (occurs in glutamatergic synapse; occurs in hippocampal formation) PMID:36205393; 2 more
- Nrxn3 (neurexin III): involved in, IDA (occurs in glutamatergic synapse; occurs in cerebellum) PMID:36205393; IDA (occurs in glutamatergic synapse; occurs in hippocampal formation) PMID:36205393; IEP (occurs in glutamatergic synapse; occurs in cerebellum) PMID:36205393; IEP (occurs in glutamatergic synapse; occurs in hippocampal formation) PMID:36205393; 2 more

Genes annotated directly: involved in, IBA (6):
- C1ql1 (complement component 1, q subcomponent-like 1)
- C1ql2 (complement component 1, q subcomponent-like 2)
- C1ql3 (C1q-like 3)
- C1ql4 (complement component 1, q subcomponent-like 4)
- C1qtnf3 (C1q and tumor necrosis factor related protein 3)
- Cbln3 (cerebellin 3 precursor protein)

Further genes annotated to more specific terms (11):
- Bdnf (brain derived neurotrophic factor)
- Cnr2 (cannabinoid receptor 2)
- Efnb3 (ephrin B3)
- F2r (coagulation factor II thrombin receptor)
- Grid1 (glutamate receptor, ionotropic, delta 1)
- Grid2 (glutamate receptor, ionotropic, delta 2)
- Gucy1a1 (guanylate cyclase 1, soluble, alpha 1)
- Nptn (neuroplastin)
- Ntrk2 (neurotrophic tyrosine kinase, receptor, type 2)
- Plat (plasminogen activator, tissue)
- Plg (plasminogen)

GO term: trans-synaptic signaling, modulating synaptic transmission
Cell-cell signaling between presynapse and postsynapse, across the synaptic cleft, that modulates the synaptic transmission properties of the synapse.
Identifier: GO:0099550
Parent terms: is a modulation of chemical synaptic transmission; is a trans-synaptic signaling
Child terms with annotated genes: trans-synaptic signaling by BDNF, modulating synaptic transmission (4); trans-synaptic signaling by lipid, modulating synaptic transmission (2); trans-synaptic signaling by soluble gas, modulating synaptic transmission (1); trans-synaptic signaling by trans-synaptic complex, modulating synaptic transmission (8)
